PPHLN1
Homo sapiens, Harmonizome dataset Pathway Commons Protein-Protein Interactions

periphilin 1. The protein encoded by this gene is one of the several proteins that become sequentially incorporated into the cornified cell envelope during the terminal differentiation of keratinocyte at the outer layers of epidermis. This protein interacts with periplakin, which is known as a precursor of the cornified cell envelope. The cellular localization pattern and insolubility of this protein suggest that it may play a role in epithelial differentiation and contribute to epidermal integrity and barrier formation. Multiple alternatively spliced transcript variants encoding distinct isoforms have been observed. [provided by RefSeq, Jul 2008] (NCBI Entrez Gene Database, 51535)

Link: http://www.ncbi.nlm.nih.gov/gene/51535
Set type: interacting protein
Association: protein-protein associations from low-throughput or high-throughput protein-protein interaction data
Measurement: association by data aggregation

Genes (46):
- ELAVL1 (ELAV like RNA binding protein 1)
- CPSF4 (cleavage and polyadenylation specific factor 4)
- CLK2 (CDC like kinase 2)
- UBC (ubiquitin C)
- MTREX (Mtr4 exosome RNA helicase)
- HUWE1 (HECT, UBA and WWE domain containing E3 ubiquitin protein ligase 1)
- WDR33 (WD repeat domain 33)
- TP53BP2 (tumor protein p53 binding protein 2)
- ZNF30 (zinc finger protein 30)
- CPSF1 (cleavage and polyadenylation specific factor 1)
- SON (SON DNA and RNA binding protein)
- SETD2 (SET domain containing 2, histone lysine methyltransferase)
- RBBP6 (RB binding protein 6, ubiquitin ligase)
- PKP2 (plakophilin 2)
- FIP1L1 (factor interacting with PAPOLA and CPSF1)
- DDX5 (DEAD-box helicase 5)
- NAGK (N-acetylglucosamine kinase)
- RBM39 (RNA binding motif protein 39)
- SQSTM1 (sequestosome 1)
- UFD1 (ubiquitin recognition factor in ER associated degradation 1)
- CDK6 (cyclin dependent kinase 6)
- APP (amyloid beta precursor protein)
- TNPO3 (transportin 3)
- BCL2L1 (BCL2 like 1)
- ZCCHC8 (zinc finger CCHC-type containing 8)
- PSME3 (proteasome activator subunit 3)
- TGM2 (transglutaminase 2)
- SEPTIN8 (septin 8)
- CPSF2 (cleavage and polyadenylation specific factor 2)
- TOMM20 (translocase of outer mitochondrial membrane 20)
- PABPC1 (poly(A) binding protein cytoplasmic 1)
- PPL (periplakin)
- ITGB1BP2 (integrin subunit beta 1 binding protein 2)
- PAXIP1 (PAX interacting protein 1)
- LUC7L (LUC7 like)
- SNCAIP (synuclein alpha interacting protein)
- HNRNPM (heterogeneous nuclear ribonucleoprotein M)
- BCLAF1 (BCL2 associated transcription factor 1)
- BRCA1 (BRCA1 DNA repair associated)
- BMI1 (BMI1 proto-oncogene, polycomb ring finger)
- RBM7 (RNA binding motif protein 7)
- CASP5 (caspase 5)
- VIM (vimentin)
- PNN (pinin, desmosome associated protein)
- AURKB (aurora kinase B)
- CDC37 (cell division cycle 37, HSP90 cochaperone)
